Organism: Homo sapiens
Source: Enrichr library ProteomicsDB 2020
Set type: proteins with high abundance in a cell line or tissue by mass spectrometry
Resource: https://www.proteomicsdb.org/

Genes (434):
ABL2, ACAA1, ACOT11, ADAT1, AFF4, AGAP1, AKTIP, ALS2, ANKIB1, ANKRD22, ANKRD54, ANLN, ANXA1, ANXA3, ANXA9, AP1AR, APLP2, AREG, ARF5, ARHGAP12, ARHGAP23, ARHGAP29, ARHGAP32, ARHGAP8, ARHGEF35,
ARHGEF5, ATG13, ATG16L1, ATG5, ATIC, ATN1, ATP9A, B3GNT2, BAG6, BAIAP2, BAIAP2L1, BARD1, BCOR, BIRC2, BMI1, BSDC1, BSPRY, C19orf33, C1orf116, C6orf120, C6orf132, CAB39L, CAMSAP3, CASZ1, CBFA2T2,
CBX8, CCDC33, CCNYL1, CDC20, CDC25C, CDC42BPA, CDC42BPG, CDH1, CDH3, CDS1, CGN, CHMP4C, CLIC3, CLSTN1, CLTB, CNNM4, CNOT4, CNTN1, COBL, COL17A1, CPOX, CRIPT, CROCC, CRTC2, CTNND1,
CTSV, CTTN, CUX1, CYTH3, DAB2IP, DAGLB, DCAF6, DCBLD2, DDR1, DGAT1, DHRS3, DHX32, DLG1, DLG3, DNAJB2, DNAJC15, DNAJC5, DOCK4, DSC2, DSC3, DSG2, EDIL3, EFNB2, EIF4A2, ELMO3,
ELOVL1, EMC9, EPB41L5, EPC1, EPHA1, EPN2, EPS8L1, EPS8L2, EPS8L3, ERAL1, ERCC6, EVI5, EVPL, EZR, FAAP100, FAIM, FAM168A, FAM3C, FAM50A, FAU, FBXO11, FCER1G, FCHO2, FCHSD1, FHIP1B,
FMN1, FOXJ3, FOXO3, FZD7, GABARAPL1, GAN, GDPD3, GFUS, GIPC1, GLB1L2, GNG4, GOPC, GORASP1, GPAT3, GPR180, GPRC5A, GPSM2, GRHL2, GSTK1, GSTP1, GTF2IRD1, HABP4, HDAC4, HECA, HJURP,
HMGCR, HPGD, HRAS, HTATIP2, ICA1, IFRD1, IL18, INO80C, IQGAP3, IRS1, ITGB6, ITGB8, ITPKC, ITPR3, IVL, JUP, KCTD5, KDM1B, KDM6A, KIF13A, KIF1B, KIF1C, KIF3B, KLC3, KLF5,
KLK6, KRT20, KRT23, KRT79, KRT80, L1CAM, LAMB3, LAMC2, LARP6, LDAF1, LLGL2, LMO7, LMTK2, LPIN3, LRRC1, LRRC20, LRRC42, LSM1, LTBR, MACC1, MAFF, MAL2, MAML1, MAN2A1, MANBAL,
MANSC1, MAPK13, MAPRE1, MAPRE3, MARCKS, MBNL2, ME1, MED11, MED15, MED25, MED9, MEMO1, METAP2, MGAT4B, MICAL2, MIMS2, MKNK1, MMACHC, MMADHC, MOSPD1, MPP7, MPZL2, MSLN, MTFR1, MTUS1,
MYH14, MYO6, MYOF, NABP2, NAMPT, NBEAL1, NBR1, NCOA6, NDEL1, NDFIP2, NDRG3, NECAP1, NEK7, NEU1, NF1, NFAT5, NGEF, NHSL1, NHSL3, NT5DC4, NUDT15, OSBPL10, OSBPL3, OTUD4, OTUD7B,
OXR1, PABIR2, PACSIN3, PARD6B, PATJ, PBX2, PCDH1, PDCD2, PDZD11, PECR, PEX13, PEX6, PHF21A, PHLDA1, PICK1, PIK3C2B, PKP3, PLAU, PLEKHA6, PLEKHA7, PLIN3, PLXNA2, PNPLA2, POLI, POM121C,
PPA1, PPL, PPP2R2A, PTMA, PTPN13, PTPRK, PYGO2, R3HCC1L, R3HDM4, RAB11FIP5, RALA, RALGPS2, RANBP9, RAP2A, RASSF7, RBP1, RC3H1, REEP3, REPIN1, RIPK2, RNF149, RNF170, RNF185, RPAP2, RPL29,
RPL36, RPL6, RPS14, RPS4X, RSBN1L, RUFY2, RUSC1, S100A10, S100A11, S100A14, S100A16, S100P, SACK1B, SACK1H, SAR1B, SASH1, SBF2, SCAND1, SCD5, SCEL, SCRIB, SDC4, SEPTIN8, SERINC3, SERPINB5,
SFN, SGK3, SH2D3A, SH2D4A, SH3RF1, SHB, SHPRH, SIK2, SIRT7, SKA1, SLC20A2, SLC2A1, SLC30A6, SLC35B3, SLC38A9, SLC44A2, SLC9A8, SLCO4A1, SMAD5, SMARCC2, SNX16, SNX33, SNX9, SOWAHC, SOX9,
SPICE1, SREBF2, ST3GAL4, STAP2, STARD13, STAU1, STBD1, STEAP1, STEAP2, STIM1, STK3, STX8, SULT2B1, SVIL, SYT1, TACSTD2, TAF11, TAF5L, TANC1, TBC1D2, TBC1D4, TCF7L2, TEAD1, TENM3, TIMP2,
TJP2, TLE1, TMCC1, TMCO4, TMEM106B, TMEM120A, TMEM123, TMEM128, TMEM237, TMEM259, TMEM41B, TMEM59, TNFRSF10A, TNRC18, TNRC6C, TNS3, TOM1L2, TP53, TPD52L2, TPRN, TRERF1, TRIM16, TRIM2, TSC22D2, TSKU,
TSPAN1, TTC21B, TTK, TTPAL, TUFT1, TYW5, UBAC2, UBE2B, UBE2C, UBE2H, UCHL3, URGCP, USP40, USP54, USP6NL, VMP1, VPS54, WASL, WDSUB1, WIPF2, WLS, WWC3, YAP1, YIF1A, YIPF6,
YPEL5, ZBTB2, ZDHHC13, ZFTRAF1, ZMIZ2, ZNF185, ZNF316, ZNF516, ZNF703

Gene list: Colon OXCO-3 PDB:200133 OXCO-3 CRC65
